tapered vegetative cell
Schizosaccharomyces pombe, PomBase single-locus phenotype annotations

A cell morphology phenotype in which the cell tapers at one end to a diameter smaller than the other in the vegetative growth phase of the life cycle. The cell diameter at the narrow end is smaller than that of a wild-type cell.

Identifier: FYPO:0001119
Synonyms: bottle-shaped vegetative cell; cell morphology, bottle/skittle during vegetative growth; skittle-shaped cell during vegetative growth; tapered cell during vegetative growth
Parent terms: is a tapered cell; is a abnormal vegetative cell shape
Child terms with annotated genes: viable tapered cell (7); inviable tapered cell (136)

Genes whose perturbation gives this phenotype (3):
- pos5 (NADH kinase Pos5): pos5delta (deletion, microscopy) PMID:28784611
- pog1 (DNA polymerase): pog1delta (deletion, microscopy) PMID:17868468
- fxn1 (frataxin): fxn1+ (wild_type, Overexpression, microscopy) PMID:24997422

Further genes annotated to more specific terms (142):
mrpl12 mrp20 mrm202 bot1 mtg2 gta3 mrpl17 mrpl16 mrps28 ceo2 mrpl32 oxa102 mrp7 mrps12 mrp51 mrpl20 til1 oct1 rrg8 mrp4 rsm25 mia40 mrpl22 lyr3 mrpl9
rsm24 SPOM_SPAC24C9.09 mse1 SPOM_SPCC576.06C mrps18 vrs2 mrp10 rga4 dia4 slm3 jac1 mrpl33 mtf1 mrp5 tho1 mrpl23 fol3 SPOM_SPBC15D4.11C gta1 mrpl24 mrpl8 tim54 mti2 tim50 rtc6
grx4 msw1 img1 rim2 mdm35 pgr1 sws2 SPOM_SPAPB24D3.06C rpo41 cym1 trz2 isd11 mgm101 tuf1 crd1 mrps17 mrpl37 mrpl28 lyr2 hsp78 rga6 msk1 mam33 mrpl15 SPOM_SPAC4G8.09
mrp2 SPOM_SPAPB17E12.09 mrpl6 ups1 SPOM_SPBC3H7.04 tim10 mrpl19 mrps26 mrpl50 mrpl35 rml2 nam9 mrpl31 mhr1 msm1 ism1 mdj1 mrpl25 pgs1 tom22 mef1 mim1 mrp17 mrpl27 mrpl1
mrps9 yml6 dar2 erv1 rim1 SPOM_SPAC30C2.03 rsm18 rsm19 isa1 mrpl4 tim14 mrpl3 tam41 rsm27 mrpl38 rsm23 mrp21 sam50 mrps16 slm5 mrx14 mrp11 mrps8 ndi1 mtx2
SPOM_SPBC24C6.03 tom20 aco2 mss116 gta2 tim9 rsm10 msf1 mrpl7 SPOM_SPBC1861.05 mrpl40 pir2 mrpl10 ugo1 ggc1 rsm7 coq10
